developmental and epileptic encephalopathy 90
Drosophila melanogaster, Alliance of Genome Resources disease annotations

A developmental and epileptic encephalopathy characterized by onset of refractory seizures in the first days or months of life that has material basis in hemizygous or heterozygous mutation in the FGF13 gene on chromosome Xq26.

Identifier: DOID:0070381
Synonyms: DEE90
Parent terms: is a early infantile epileptic encephalopathy; is a X-linked monogenic disease; is a developmental and epileptic encephalopathy
Evidence codes: IEA electronic annotation

Associated genes (1):
- bnl (branchless): implicated via orthology, IEA based on FGF13 (Hsa)
